Organism: Homo sapiens
Source: miEAA, miRWalk GO mature

microRNAs (70):
- hsa-miR-200b-3p
- hsa-miR-93-5p
- hsa-miR-375-3p
- hsa-miR-9-3p
- hsa-miR-19b-3p
- hsa-miR-877-3p
- hsa-miR-27a-3p
- hsa-miR-186-5p
- hsa-miR-1296-5p
- hsa-miR-30c-5p
- hsa-miR-34a-5p
- hsa-let-7i-5p
- hsa-miR-22-3p
- hsa-miR-128-3p
- hsa-miR-30e-5p
- hsa-miR-182-5p
- hsa-miR-155-5p
- hsa-miR-150-5p
- hsa-miR-222-3p
- hsa-miR-125a-5p
- hsa-miR-16-5p
- hsa-miR-590-3p
- hsa-miR-23a-3p
- hsa-miR-92a-3p
- hsa-miR-19a-3p
- hsa-miR-21-5p
- hsa-miR-192-5p
- hsa-miR-663a
- hsa-miR-101-3p
- hsa-miR-31-5p
- hsa-miR-877-5p
- hsa-let-7i
- hsa-miR-652-3p
- hsa-miR-26b-5p
- hsa-miR-421
- hsa-miR-33a-5p
- hsa-miR-132-3p
- hsa-miR-146a-5p
- hsa-miR-320b
- hsa-miR-130b-3p
- hsa-miR-106a-5p
- hsa-miR-484
- hsa-let-7b-5p
- hsa-miR-24-3p
- hsa-miR-151a-3p
- hsa-miR-769-5p
- hsa-miR-98-5p
- hsa-miR-20a-5p
- hsa-miR-193b-3p
- hsa-miR-1-3p
- hsa-miR-224-5p
- hsa-miR-135b-5p
- hsa-miR-429
- hsa-miR-335-5p
- hsa-miR-141-3p
- hsa-miR-203a-3p
- hsa-miR-124-3p
- hsa-miR-18a-5p
- hsa-miR-30a-5p
- hsa-miR-215-5p
- hsa-miR-32-5p
- hsa-miR-205-5p
- hsa-miR-148b-3p
- hsa-miR-29b-3p
- hsa-miR-183-5p
- hsa-miR-342-5p
- hsa-miR-200a-3p
- hsa-miR-25-3p
- hsa-miR-200c-3p
- hsa-miR-320a-3p

microRNA set: GO0014823 response to activity
